microRNA set: SEC16A
Species: Homo sapiens
Database: miEAA, NPInter precursor

microRNAs (2):
- hsa-mir-181c
- hsa-mir-181d
